Relations of Homo sapiens NMRAL1 in MSigDB transcription factor motif sets, through Pathway Commons

NMRAL1 has its expression controlled by E4F1; PAX3; SP1.